GO term: dGTP catabolic process
Species: Danio rerio
Database: Gene Ontology annotations
Description: The chemical reactions and pathways resulting in the breakdown of dGTP, guanosine triphosphate.
Identifier: GO:0006203
Synonyms: dGTP breakdown; dGTP catabolism; dGTP degradation
Parent terms: is a purine deoxyribonucleotide catabolic process; is a deoxyribonucleoside triphosphate catabolic process; is a purine deoxyribonucleoside triphosphate catabolic process; is a dGTP metabolic process
Aspect: biological process
Evidence codes: IBA biological aspect of ancestor; ISS sequence or structural similarity

Genes annotated directly (4):
- nudt15 (nudix (nucleoside diphosphate linked moiety X)-type motif 15): involved in, IBA
- samhd1a (SAM domain and HD domain 1a): involved in, ISS; IBA
- si:ch73-236c18.9 (si:ch73-236c18.9): involved in, IBA
- si:ch73-236c18.8 (si:ch73-236c18.8): involved in, IBA
